Compounds and their targets, DrugCentral
Organism: Human immunodeficiency virus 1

emtricitabine: Reverse transcriptase/RNaseH (pol; inhibitor; mechanism of action; enzyme)
enfuvirtide: Envelope glycoprotein (gp41; viral envelope protein)
enfuvirtide: GP41 (HIV1 ENV; pEC50 8; unclassified)
ethacridine: Reverse transcriptase (reverse transcriptas; pIC50 4.7; enzyme)
etravirine: Reverse transcriptase (reverse transcriptas; pIC50 8; enzyme)
etravirine: Reverse transcriptase protein (reverse transcriptase; pIC50 8.89; unclassified)
etravirine: Reverse transcriptase/RNaseH (pol; inhibitor; mechanism of action; enzyme)
fosamprenavir: Pol polyprotein (pol; inhibitor; mechanism of action; enzyme)
foscarnet: Reverse transcriptase (reverse transcriptas; pIC50 5.6; enzyme)
foscarnet: Reverse transcriptase/RNaseH (pol; pIC50 5.69; enzyme)
fostemsavir: Envelope glycoprotein gp160 (env; inhibitor; mechanism of action; pKd 9.08; viral envelope protein)
haloperidol: Pol polyprotein (pol; pKi 7; enzyme)
hexachlorophene: Envelope glycoprotein gp160 (env; pIC50 5.14; viral envelope protein)
hydroxyzine: Envelope glycoprotein gp160 (env; pIC50 5.2; viral envelope protein)
indinavir: Pol polyprotein (pol; inhibitor; mechanism of action; pKi 10.15; enzyme)
indinavir: Protease (protease; pKi 9.27; enzyme)
lamivudine: Reverse transcriptase/RNaseH (pol; inhibitor; mechanism of action; pEC50 7.38; enzyme)
lopinavir: Pol polyprotein (pol; inhibitor; mechanism of action; pKi 10.4; enzyme)
lopinavir: Protease (protease; pIC50 7.6; enzyme)
mitoxantrone: Integrase (pol; pIC50 5.42; enzyme)
nelfinavir: Pol polyprotein (pol; inhibitor; mechanism of action; pKi 11; enzyme)
nelfinavir: Protease (protease; pKi 10.15; enzyme)
nevirapine: Pol polyprotein (pol; pIC50 7; enzyme)
nevirapine: Reverse transcriptase (reverse transcriptas; pIC50 6.3; enzyme)
nevirapine: Reverse transcriptase protein (reverse transcriptase; pKi 5.4; unclassified)
nevirapine: Reverse transcriptase/RNaseH (pol; inhibitor; mechanism of action; pKi 6.4; enzyme)
phenprocoumon: Pol polyprotein (pol; pKi 6.1; enzyme)
primaquine: Reverse transcriptase (reverse transcriptas; pIC50 4; enzyme)
primaquine: Reverse transcriptase (reverse transcriptas; pIC50 4; unclassified)
quercetin: Integrase (pol; pIC50 6.22; enzyme)
raltegravir: Integrase (Q76353; pIC50 5.74; enzyme)
raltegravir: Integrase (pol; inhibitor; mechanism of action; pIC50 8; enzyme)
rilpivirine: Reverse transcriptase (reverse transcriptas; pIC50 7.82; enzyme)
rilpivirine: Reverse transcriptase protein (reverse transcriptase; pEC50 9.1; unclassified)
rilpivirine: Reverse transcriptase/RNaseH (pol; inhibitor; mechanism of action; enzyme)
ritonavir: Pol polyprotein (pol; inhibitor; mechanism of action; pKi 10.82; enzyme)
ritonavir: Protease (protease; pKi 10.47; enzyme)
rolitetracycline: Integrase (Q76353; pIC50 4.55; enzyme)
saquinavir: Pol polyprotein (pol; inhibitor; mechanism of action; pKi 10.4; enzyme)
saquinavir: Protease (protease; pKi 10.4; enzyme)
